MP_ABNORMAL_PLATELET_ATP_LEVEL
Mus musculus, MSigDB 2026.2.Mm, Mammalian Phenotype Ontology

anomaly in the amount of the major energy source adenosine triphosphate produced by dense bodies located in platelets

Exact source: MP:0009447

Members (10):
Ap3b1, Bloc1s4, Bloc1s5, Bloc1s6, Hps1, Hps3, Hps5, Lyst, Mpig6b, Rab27a
